# Intestinal infectious disease (disorder)

Organism: Homo sapiens
Source: DisGeNET, all sources
Class: Disease or Syndrome

Score below 0.1, mostly text-mined (34):
IL17A, APRT, IFNG, IGF1, LCN2, LEPR, LYZ, MFAP1, MUC1, MYD88, NFKB1, RAP1A, RORA, SAA1, SLC3A2, SSRP1, STAT3, TLR4, TNF, SLC7A5, IL18R1, EBI3, NOD1, CCR9, IL17RA,
RABGEF1, IL22, TERF2IP, NOD2, CARD9, PINK1, IL33, LINC-ROR, ERICD

UMLS: C0178238
